Relations of Homo sapiens ITGA2 in curated interaction databases, through Pathway Commons

ITGA2 interacts with ACE2 (IntAct) [PMID 22523556]; ACTA1 (HPRD) [PMID 7503723]; ADGRG2 (HPRD) [PMID 15174051]; ADRA1B (HPRD) [PMID 15174051]; AGA (HPRD) [PMID 15174051]; AHSG (HPRD) [PMID 15174051]; ALB (IntAct/BioGRID/HPRD) [PMID 15174051]; ALCAM (BioGRID) [PMID 32801337]; AMPD3 (HPRD) [PMID 15174051]; AP1M1 (HPRD) [PMID 15174051]; AP2M1 (IntAct) [PMID 26779610]; AP4E1 (HPRD) [PMID 15174051]; APOA1 (HPRD) [PMID 15174051]; APOA2 (HPRD) [PMID 15174051]; APOA4 (HPRD) [PMID 15174051]; APOC1 (HPRD) [PMID 15174051]; APOC2 (HPRD) [PMID 15174051]; APOC3 (HPRD) [PMID 15174051]; APOE (HPRD) [PMID 15174051]; APP (BioGRID) [PMID 27221710]; ARF6 (BioGRID) [PMID 34079125]; ASIC4 (BioGRID) [PMID 33961781]; ATF2 (IntAct/BioGRID) [PMID 22304920]; ATM (HPRD) [PMID 15174051]; AUP1 (BioGRID/HPRD) [PMID 12042322].
ITGA2 interacts with AXL (BioGRID) [PMID 35022314]; BAGE2 (BioGRID) [PMID 33961781]; BBC3 (HPRD) [PMID 15174051]; BRICD5 (BioGRID) [PMID 33961781]; BTNL2 (BioGRID) [PMID 33961781]; BTNL8 (IntAct/BioGRID) [PMID 26186194, 28514442, 33961781]; C1orf54 (BioGRID) [PMID 33961781]; CA9 (BioGRID) [PMID 28692057]; CABLES1 (HPRD) [PMID 15174051]; CAMTA1 (HPRD) [PMID 15174051]; CAV1 (BioGRID) [PMID 34079125]; CBLN4 (BioGRID) [PMID 33961781]; CD160 (BioGRID) [PMID 33961781]; CD46 (BioGRID) [PMID 10741407]; CD47 (BIND/IntAct/HPRD) [PMID 9529384, 10397731]; CD81 (IntAct) [PMID 32900848]; CD9 (BIND/IntAct/HPRD) [PMID 9812906, 9813091, 10429193, 26686862]; CDC45 (HPRD) [PMID 15174051]; CDCP1 (HPRD) [PMID 15174051]; CDHR4 (BioGRID) [PMID 33961781]; CEP44 (HPRD) [PMID 15174051]; CFB (HPRD) [PMID 15174051]; CFC1 (BioGRID) [PMID 33961781]; CFD (HPRD) [PMID 15174051]; CFH (HPRD) [PMID 15174051].
ITGA2 interacts with CFTR (IntAct/BioGRID) [PMID 26618866, 36012204]; CHAD (HPRD) [PMID 9281592]; CHKB (HPRD) [PMID 15174051]; CIB1 (IntAct) [PMID 16582881]; CLCA2 (HPRD) [PMID 15174051]; CLEC12B (BioGRID) [PMID 33961781]; CNOT1 (HPRD) [PMID 15174051]; COL1A1 (BioGRID/HPRD) [PMID 2156854, 11359786]; COL1A2 (IntAct/HPRD) [PMID 2156854, 17485091]; COL6A3 (HPRD) [PMID 8387021]; COL8A1 (HPRD) [PMID 12482545]; CRB1 (HPRD) [PMID 15174051]; CROT (HPRD) [PMID 15174051]; CST3 (HPRD) [PMID 15174051]; CTSL (HPRD) [PMID 15174051]; DCD (HPRD) [PMID 15174051]; DEFB109B (BioGRID) [PMID 33961781]; DERL1 (HPRD) [PMID 15174051]; DGKG (HPRD) [PMID 15174051]; DICER1 (HPRD) [PMID 15174051]; DIRAS3 (BioGRID) [PMID 34079125]; DMD (HPRD) [PMID 15174051]; DNASE1L1 (BioGRID) [PMID 33961781]; EDDM3B (BioGRID) [PMID 33961781]; EGFR (BioGRID) [PMID 31641961].
ITGA2 interacts with ERGIC1 (BioGRID) [PMID 22939629]; F2 (HPRD) [PMID 15174051]; F7 (HPRD) [PMID 15174051]; FABP3 (IntAct) [PMID 20802519]; FBXO2 (BioGRID) [PMID 33961781]; FGA (HPRD) [PMID 15174051]; FHL2 (DIP) [PMID 10906324]; FN1 (HPRD) [PMID 15174051]; GABBR1 (HPRD) [PMID 15174051]; GARIN5B (HPRD) [PMID 15174051]; GCN1 (HPRD) [PMID 15174051]; GFAP (HPRD) [PMID 15174051]; GJC2 (HPRD) [PMID 15174051]; GJD3 (BioGRID) [PMID 34079125]; GRAP2 (HPRD) [PMID 15174051]; GSN (HPRD) [PMID 15174051]; HP (HPRD) [PMID 15174051]; HPX (HPRD) [PMID 15174051]; HRAS (BioGRID) [PMID 30639242]; HSPG2 (HPRD) [PMID 15240572]; IGDCC4 (HPRD) [PMID 15174051]; IGHG1 (HPRD) [PMID 15174051]; IGKC (HPRD) [PMID 15174051]; ITGB1 (BIND/IntAct/DIP/BioGRID/HPRD) [PMID 1690718, 3546305, 8387021, 8846021, 9281592, 9529384 and 3 more]; ITGB3 (HPRD) [PMID 10429193].
ITGA2 interacts with ITGB5 (HPRD) [PMID 15174051]; ITIH1 (HPRD) [PMID 15174051]; JARID2 (HPRD) [PMID 15174051]; KCNJ2 (IntAct) [PMID 32541000]; KCNK3 (IntAct) [PMID 36012204]; KCNMA1 (HPRD) [PMID 15174051]; KDR (IntAct) [PMID 21596751]; KLK3 (HPRD) [PMID 15174051]; KRAS (BioGRID) [PMID 30639242, 34079125]; KRT1 (HPRD) [PMID 15174051]; KRT10 (HPRD) [PMID 15174051]; KRT13 (HPRD) [PMID 15174051]; KRT14 (HPRD) [PMID 15174051]; KRT16 (HPRD) [PMID 15174051]; KRT5 (HPRD) [PMID 15174051]; KRT6A (HPRD) [PMID 15174051]; KRT6B (HPRD) [PMID 15174051]; KRT9 (HPRD) [PMID 15174051]; LAMA1 (BioGRID/HPRD) [PMID 9688542]; LAMP1 (IntAct/BioGRID) [PMID 29568061, 34079125]; LAMP3 (BioGRID) [PMID 34079125]; LAMTOR1 (BioGRID) [PMID 34079125]; LAT (HPRD) [PMID 15174051]; LDB3 (HPRD) [PMID 15174051]; LGALS1 (BioGRID) [PMID 33961781].
ITGA2 interacts with LGALS3 (IntAct/BioGRID) [PMID 26186194, 28514442, 33961781]; LGALS8 (IntAct/BioGRID) [PMID 26186194, 28514442, 33961781]; LLCFC1 (BioGRID) [PMID 33961781]; LYN (BioGRID) [PMID 34079125]; MARCKS (BioGRID) [PMID 34079125]; MGAT4C (IntAct/BioGRID) [PMID 28514442, 33961781]; MIA2 (HPRD) [PMID 15174051]; MMP1 (BioGRID/HPRD) [PMID 11359774, 11359786]; MYL4 (HPRD) [PMID 15174051]; NAAA (BioGRID) [PMID 33961781]; NCOA3 (HPRD) [PMID 15174051]; NLRC4 (HPRD) [PMID 15174051]; NPHS1 (HPRD) [PMID 15174051]; OBSL1 (HPRD) [PMID 15174051]; OR2T6 (HPRD) [PMID 15174051]; OR3A2 (HPRD) [PMID 15174051]; OR8D2 (HPRD) [PMID 15174051]; OTULINL (BioGRID) [PMID 31056421]; PALB2 (HPRD) [PMID 15174051]; PCDH1 (HPRD) [PMID 15174051]; PCED1B (HPRD) [PMID 15174051]; PDE4B (HPRD) [PMID 15174051]; PDIA3 (IntAct/BioGRID) [PMID 17170699]; PDZRN4 (HPRD) [PMID 15174051]; PEG3 (HPRD) [PMID 15174051].
ITGA2 interacts with PF4V1 (HPRD) [PMID 15174051]; PICK1 (BioGRID) [PMID 33961781]; PLA2G4F (HPRD) [PMID 15174051]; PLAG1 (HPRD) [PMID 15174051]; POU6F2 (HPRD) [PMID 15174051]; PPBP (HPRD) [PMID 15174051]; PRG4 (HPRD) [PMID 15174051]; PRSS3 (HPRD) [PMID 15174051]; PRTN3 (BioGRID) [PMID 33961781]; PSMD4 (BioGRID) [PMID 16762342]; QTRT2 (HPRD) [PMID 15174051]; RAB11A (BioGRID) [PMID 34079125, 37232246]; RAB25 (BioGRID) [PMID 37232246]; RAB2A (BioGRID) [PMID 34079125]; RAB35 (BioGRID) [PMID 34079125]; RAB5A (IntAct/BioGRID) [PMID 31980649]; RABIF (BioGRID) [PMID 10094488]; RAC1 (BioGRID) [PMID 31871319]; RAC3 (BioGRID) [PMID 31871319]; RANBP2 (HPRD) [PMID 15174051]; RANBP3 (HPRD) [PMID 15174051]; RESF1 (HPRD) [PMID 15174051]; RHOA (BioGRID) [PMID 31871319]; RHOB (BioGRID) [PMID 31871319, 34079125]; RHOD (BioGRID) [PMID 31871319].
ITGA2 interacts with RHOF (BioGRID) [PMID 31871319]; RHOG (BioGRID) [PMID 31871319]; RHOQ (BioGRID) [PMID 31871319]; RLF (HPRD) [PMID 15174051]; RND3 (BioGRID) [PMID 31871319]; RNF4 (BioGRID) [PMID 29180619]; RSRP1 (IntAct/BioGRID) [PMID 26496610]; RYR2 (HPRD) [PMID 15174051]; SACS (HPRD) [PMID 15174051]; SCAF1 (HPRD) [PMID 15174051]; SCGB1D1 (IntAct/BioGRID) [PMID 28514442, 33961781]; SCN5A (HPRD) [PMID 15174051]; SEC61B (HPRD) [PMID 15174051]; SEMA6C (HPRD) [PMID 15174051]; SERPINA12 (IntAct/BioGRID) [PMID 28514442, 33961781]; SERPING1 (HPRD) [PMID 15174051]; SETX (HPRD) [PMID 15174051]; SFTPC (BioGRID) [PMID 33961781]; SGO2 (HPRD) [PMID 15174051]; SH3BGRL (IntAct/BioGRID) [PMID 31980649]; SH3BP5 (HPRD) [PMID 15174051]; SHARPIN (IntAct/BioGRID) [PMID 21947080, 28775156]; SLA2 (HPRD) [PMID 15174051]; SLC1A5 (HPRD) [PMID 15174051]; SLC25A13 (HPRD) [PMID 15174051].
ITGA2 interacts with SLC9A8 (HPRD) [PMID 15174051]; SORBS3 (HPRD) [PMID 15174051]; SPAST (HPRD) [PMID 15174051]; SPATA31A7 (HPRD) [PMID 15174051]; ST13 (HPRD) [PMID 15174051]; TAFAZZIN (BioGRID) [PMID 33961781]; TGOLN2 (BioGRID) [PMID 35696571]; THRAP3 (HPRD) [PMID 15174051]; TIAM1 (HPRD) [PMID 15174051]; TLN2 (HPRD) [PMID 15174051]; TMED6 (IntAct/BioGRID) [PMID 28514442, 33961781]; TMEM115 (HPRD) [PMID 15174051]; TRAPPC11 (HPRD) [PMID 15174051]; TRIM67 (BioGRID) [PMID 36215168]; TSC22D1 (HPRD) [PMID 15174051]; TSC22D2 (BioGRID) [PMID 27337956]; TSPAN14 (IntAct) [PMID 26686862]; TSPAN15 (IntAct) [PMID 26686862]; TSPAN5 (IntAct) [PMID 26686862]; TTN (HPRD) [PMID 15174051]; TTPAL (HPRD) [PMID 15174051]; TTR (HPRD) [PMID 15174051]; UGT1A7 (BioGRID) [PMID 33961781]; VHL (BioGRID) [PMID 18523483]; VIRMA (BioGRID) [PMID 29507755].
ITGA2 interacts with WASL (IntAct) [PMID 16582881]; ZACN (IntAct/BioGRID) [PMID 26186194, 28514442, 33961781]; ZNF232 (HPRD) [PMID 15174051]; ZNF292 (HPRD) [PMID 15174051]; ZRANB1 (BioGRID) [PMID 35944360].
ITGA2 is in a complex with CD47 (CORUM) [PMID 10397731]; CHAD (CORUM) [PMID 9281592]; COL6A3 (CORUM) [PMID 8387021]; ITGB1 (IntAct/CORUM) [PMID 3546305, 8387021, 9281592, 10397731, 12297042, 14681455 and 1 more].